negative regulation of interleukin-37 production
Homo sapiens, Gene Ontology annotations

Any process that stops, prevents or reduces the frequency, rate or extent of interleukin-37 production.

Identifier: GO:0150138
Parent terms: is a negative regulation of cytokine production; is a regulation of interleukin-37 production
Regulates: negatively regulates interleukin-37 production
Aspect: biological process
Evidence codes: IDA direct assay

Genes annotated directly (1):
- MIR657 (microRNA 657): involved in, IDA (occurs in monocyte) PMID:30362558
